Relations of Homo sapiens ZNF658B in curated interaction databases, through Pathway Commons

ZNF658B interacts with ARHGAP24 (BioGRID) [PMID 36168627]; SRC (IntAct/BioGRID) [PMID 17868192].